Organism: Homo sapiens
Source: Enrichr library Rummagene transcription factors
Set type: gene sets mined from supplementary tables of open-access papers
Resource: https://rummagene.com/

Genes (783):
SLC7A1 H4C16 CDS1 RNASEH2A CD320 ESCO2 KCTD20 TMEM200A TMPO ZNF804A PEF1 FANCI STX1A OSBPL6 BRCA1 EHD2 INHBA E2F4 GLMN SSX6P ATP6AP1 MTMR2 VPS37A POLE2 NCAPD2
IL24 GBP1 H4C1 SLC7A8 LTV1 IL33 MTX3 AUNIP LRRTM2 RTF2 PRR9 DSEL DCN HNMT ZYG11B RPUSD2 PTPRU SSX1 BIRC2 ATAD5 MRPS10 BLOC1S6 PIM2 NDC80 LOXL1
MYH15 PRMT6 CCNA2 KRTAP1-4 PRKAR1A CTSK METTL13 ZDHHC4 IVNS1ABP GALNT12 UNC119B RUMY3 SLFN11 HASPIN H4C9 KIF11 USP39 LTBP2 SLC29A3 SPAG5 TMEM167B ABCB10 SHCBP1 ABL1 H2BC13
H4C8 KIF15 ADGRA3 ESPL1 CHTF8 PTTG1 H4C15 SDC1 ZSWIM5 IFI44L HIF1AN KIF2C NSD2 IGF2BP3 CSNK2A2 CKS2 PHF19 FAM91A1 H6PD CHAF1A MCRIP1 SSX7 DIPK1A DHRS7 DEPDC1
ARHGAP22 SLC7A5 FCER1G TMEM156 EAF1 NUP214 LMO7 MDH1 RAPGEF2 VEPH1 CENPH GAS2L3 ULBP3 ARHGDIA C3AR1 TRAM2 LCE1B RAD18 CDCA2 ULBP1 SLC33A1 TROAP MBNL3 IDNK CFH
ZMPSTE24 CPNE2 BEX2 KIF4B H4C14 SORD SKP2 TCAF2 PM20D2 EVI2A AGPAT3 SGO2 HNRNPR RTKN2 MELK CEP55 NEK2 RFC5 UBXN2B ANGPT1 TNFRSF1A GSKIP H3C15 WFS1 TMED8
TMEM255A SLC14A1 ECI2 EHD3 RAB39A MECOM CEMIP POLE WRAP53 POLA1 STEAP3 DUSP6 EVI2B BDKRB1 APEX2 CCNE2 SLC25A4 PTTG2 CHCHD2 ITK DHX15 KIF18B RAD54L2 FOXC2 OIP5
DDX21 GEMIN5 SSX2B H2AX SMIM14 CGB3 IGSF8 PREP PBK SMC2 B3GNT9 SLC35A4 NOC3L CA9 ZER1 NEMP1 DDIT4 TPX2 CDC25C FBXO5 TSEN54 RGS2 PFAS MNS1 EXO1
ZMYM3 CYRIB H1-4 SERPINB4 FOXM1 SERP1 LCTL EZH2 KRTAP1-5 SSX9P UHRF1 ELOVL3 TMEM171 FBXO27 MPHOSPH6 ACO2 KIAA1549L SYNGR2 RAB27A RAD54B PECR FANCD2 CENPE E2F1 RIOX1
TMPRSS15 PAQR5 TTI1 BARD1 SLFN13 WDTC1 CCR1 COX7A2 CDCA8 ARPC1B PTTG3P PORCN PLRG1 PRPS1 BRIP1 FBXL7 RXFP2 MAPKAPK2 RFX5 MCM10 GRB14 WSB2 GBP2 RAB12 NCAPH
BLM RRM2 ADAMTS18 FHOD3 MCM2 SCAMP2 SSX4 SESTD1 NEIL3 FANCA DTWD1 RDH5 EREG IQGAP3 FDXACB1 ELK3 SPP1 H2AC21 CCBE1 REP15 FER1L6 RFC2 SBDS ATP1B2 CDH24
HAS2 PCSK7 DTL PARPBP LGALS3BP ADAM12 TEX10 DESI2 ASPHD2 PLK4 MLEC TNKS BRCA2 TMEM205 SACK1D DHRS13 PREB PAK3 DENND1B STMN1 CENPK NET1 RAP1GDS1 DEPDC1B NOTCH2
ADAM19 PRKD1 LMNB1 EME1 JKAMP CDC23 EMP2 SGO1 HLA-DMA KIF24 VIM KCTD4 CKAP2 PTGER2 ITGA2 TIMP3 PCLAF RRM1 BORA HMGB2 SIGLEC15 RASD2 MANBAL CINP KPNA2
FHL2 RANGAP1 CCDC88A NUSAP1 SSX4B H1-2 KRTAP1-3 TNFRSF1B HEATR1 STRAP ACSS2 RFX8 HLA-DRB3 MYBL2 NDST1 H4C13 MT1X ADAMTS12 MCM3 CCNB1 STIL RUMY2 PI4K2A CDCA3 MCM6
ILDR2 GNPDA1 RAD51AP1 IL33R METTL2A PABIR2 FAM20C KYNU ATAD2 NASP TGFBR1 TTL TAGLN2 POC1A ERCC6L CARHSP1 TCF19 ATG4A EYA1 PAPLN RAB28 ODAPH LCP1 ZDHHC12 KDM4A
XPO4 ST3GAL1 JAM3 RBBP8 DERPC RPAP1 OLFML2A MAD2L1 TTK HAS1 RAD54L MAP2K6 PIGV H4C5 ID1 BOP1 HGF QSER1 HMMR ATP2B1 RNF26 TCAF2C MTERF3 MCM7 MTBP
ARHGAP42 ATP2B4 SLC30A6 H2AZ2 BIRC5 CDCA5 XPR1 COX7A2P2 OGDH TEX261 CXCL14 UBE2T SPC24 CLSPN LUM CD53 NCAPG2 HLA-DQB2 IFI44 SSX2IP TMEM109 TICRR PAPSS1 SPTLC3 UCN2
LRRN3 CD109 HSPA1A PKIA FOXL1 E2F8 MMP1 MND1 MYLK DIAPH3 RARG SLC38A12 H2BC5 PARP1 ASPM FBXO4 DHCR24 CGB1 INCENP GANC CBFB NDP CD68 CCDC28A TGOLN2
MXRA8 GABRA3 HELLS TSEN15 TAF5 KIF3B SF3B5 RNF5 PADI3 DGCR2 CIP2A POGLUT3 HERC2 HHIPL2 SP140 MT2A WDR76 CDC45 GMNN POU2F2 KNL1 TGFA H2AC8 ORC6 KRTAP1-1
CENPI SSX8P TTF2 H3C14 CDCA7 TAGLN3 RAD51 MACF1 NTAQ1 CDC6 MIER2 GPR19 SSX2 RAN OXSR1 HLA-DRA GGH CENPA RTTN POMGNT2 DDIAS RIN1 QSOX2 SMARCA5 PIGY
CYBRD1 BUB1B CCDC18 PRR11 SSX5 RFWD3 CGB5 AURKB CKAP2L EGR1 PRRC2A WDCP MARCHF2 RUMY4 DPY19L1 H2AC7 SERPINB7 CDC25A YY2 ASF1B COLGALT1 PIK3CB GABRQ PRC1 H4C2
HJURP MCM5 IMPACT HNRNPD SEC22C MRPL15 HLA-DMB SLC38A7 PDE5A APOH NUMB TPBG ZGRF1 RGS4 H3C13 APP TACC3 ADAMTSL1 CPAP CDK1 SLC24A2 PNPO POLQ KIF13B LPAR4
OSMR STEAP1B NOTCH3 LHB ABTB3 PROSER1 SEC24C PTPN22 PLPP4 GALNT1 TMEM168 RAB27B NUP107 ARHGEF39 KIF20A H1-5 SP140L DSG2 SLC20A1 KIF22 RFC4 TOP2A FANCG DOK5 ATP1B3
H4C4 MCTP2 ORC1 SKA3 H1-1 NAMPT SLC16A13 RFFL SYTL5 EPDR1 GPSM2 CCNB2 ATP23 CHCHD2P9 H4C12 NDC1 H4C3 PDIA3 RFT1 EDNRA H2AC4 CDK2 PRIM1 SLC35D1 PLK1
TLN1 SERPINB3 SLC44A2 MIS18BP1 PARN COL1A2 CENPW IRS1 BTBD2 FN3KRP XRCC2 OPN3 NUP155 ARL4C CGB8 UHMK1 MTFR2 HIF1A DPYD HTR7 DSCC1 MET CSF3 APLN HLA-DRB5
ATG2B FBN1 LPXN H4C11 LCE1C CGB2 FUT8 GINS2 CENPU SERTM2 APPBP2 AURKA RB1 SFT2D1 H4C6 ADAMTS5 MAGEC2 ADAMTS6 PIMREG TBCD KIF20B HAT1 SERPIND1 DCC CADPS
ARL6IP1 EMP3 DCAF11 GPHN HLA-DQB1 RIPOR3 ACOD1 OSGEPL1 TNFAIP6 RUMY1 CDCA7L INTS5 CKS1B ANAPC1 SMC4 DLGAP5 SNAP25 HSPA1B ZNF768 MAP3K5 SPRY4 ALDH6A1 KICS2 NUCKS1 ZWINT
TK1 YWHAZ CENPF CPEB1 ANLN CMKLR2 KCNC4 MBTPS2 FBXO43 GBP3 VPS25 FANCB DSN1 GINS1 PCNA RDH11 KIF23 MFAP4 PXN HLA-DRB4 CHAF1B FEN1 RAD17 CGB7 SELL
TMEM158 WBP1 TNPO2 PREX1 ZNF385A KNTC1 MRPL1 ENPP1 ADAT1 MCM8 SHC3 GNG11 NIBAN2 SEMA5A RFC3 NUP188 HLA-DRB1 TGFB1I1 ST8SIA4 BUB1 ULBP2 CCN4 NUF2 CIITA ST8SIA5
SPDL1 METTL2B LCE1E CEP152 BEST1 ITPRIP IL1B FN1 GTSE1 GABARAPL2 ARHGAP11A NCAPG ZNF367 MGAT5 SPC25 PCDH18 NAV1 SVIP WDHD1 CDC42BPA SLC27A4 CDC42SE2 N4BP2 SKA1 TMEM128
LRRC32 SSX3 CDKN3 UBE2C TMEM43 OASL SOCS3 CORO1C ITGAX STEAP1 INPP5A FERMT1 FAM169A KIF14 CCND1 BEX1 UTP20 SECISBP2L UHRF2 IGFBP3 RPTN EPAS1 CDC20 KIFC1 GINS4
POLR1F ALKBH5 STEAP2 SLC4A4 MKI67 KIF4A FGF7 LPCAT3

Gene set: PMC8370976-41467 2021 24932 MOESM6 ESM.xlsx-Annotation-Supplementary Data 4 GO And Metascape Analysis Of The Genes Downregulated In U87 Cells Upon ZNF768 Knockdown ZNF768
Study: PMC8370976
